# pronuclei meet centrally early emb WBPhenotype:0001155

Organism: Caenorhabditis elegans
Source: WormEnrichr library Phenotypes WormBase 2018
Set type: genes associated with a phenotype

Genes (32):
gpr-1, smc-4, ptr-2, cogc-6, gpr-2, ndc-80, knl-2, lrg-1, spd-2, dao-5, cyk-4, attf-2, T04A8.7, gtf-2H3, unc-45, zyg-11, rnr-2, cpsf-2, pid-3, emb-8, top-2, puf-3, cye-1, ruvb-2, cin-4,
par-5, rsa-1, sep-1, ruvb-1, air-1, ZK1127.5, K08E5.4
